# MED1 (mediator complex subunit 1)

Organism: Homo sapiens
Source: TransmiR v3, literature

Activated microRNAs (2):
- hsa-mir-191: MCF7, ChIP; PMID 30087366
- hsa-mir-425: MCF7, ChIP; PMID 30087366
